Organism: Schizosaccharomyces pombe
Source: PomBase single-locus phenotype annotations

Genes whose perturbation gives this phenotype (123):
- alp1 (tubulin-specific chaperone cofactor D Alp1): tsm1-512 (unknown, Not assayed or wild type, cell growth assay) PMID:9649518
- alp13 (Clr6 histone deacetylase complex, chromodomain subunit Alp13/Eaf3): alp13-1837 (unknown, Not assayed or wild type, microscopy) PMID:9658169
- alp14 (microtubule polymerase alp14): alp14delta (deletion, microscopy) PMID:11432827
- alp4 (gamma tubulin complex GCP2 subunit Alp4): alp4-1891 (unknown, Not assayed or wild type, microscopy) PMID:11080156; alp4-1891 (unknown, Not assayed or wild type, microscopy) PMID:9658169; alp4-225 (unknown, Not assayed or wild type, microscopy) PMID:9658169
- alp6 (gamma tubulin complex GCP3 subunit Alp6): alp6-719 (unknown, Not assayed or wild type, microscopy) PMID:11080156; alp6-719 (unknown, Not assayed or wild type, microscopy) PMID:9658169
- alp7 (kinetochore-associated protein Alp7): alp7-738 (unknown, Not assayed or wild type, microscopy) PMID:9658169
- ark1 (aurora kinase): ark1::his3+ (disruption, Not assayed or wild type, cell growth assay) PMID:11950927; ark1-as3 (amino_acid_mutation, Not assayed or wild type, microscopy) PMID:21540296
- ase1 (antiparallel microtubule cross-linking factor Ase1): ase1delta (deletion, microscopy) PMID:15647375
- bir1 (survivin Bir1): bir1-1 (amino_acid_mutation, Not assayed or wild type, microscopy) PMID:11861551; bir1delta (deletion, cell growth assay) PMID:10468581; bir1+ (wild_type, Overexpression, microscopy) PMID:10571085
- byr4 (two-component GAP Byr4): byr4delta (deletion, microscopy) PMID:8682866
- cbf11 (DNA-binding transcription factor, CBF1/Su(H)/LAG-1 family Cbf11): cbf11delta (deletion, microscopy) PMID:27687771; cbf11delta (deletion, microscopy) PMID:19101542; cbf11delta (deletion, microscopy) PMID:38780300; 4 more
- cbf12 (DNA-binding transcription factor, CBF1/Su(H)/LAG-1 family Cbf12): cbf12+ (wild_type, Overexpression, microscopy) PMID:26366556
- cdc10 (DNA-binding transcription factor, MBF transcription factor complex subunit Cdc10): cdc10-2E (amino_acid_mutation, Not assayed or wild type, microscopy) PMID:19750219
- cdc18 (MCM loader): cdc18delta (deletion, microscopy) PMID:7916658; cdc18delta (deletion, microscopy) PMID:10101168; cdc18-DEAD (amino_acid_mutation, Not assayed or wild type, microscopy) PMID:11030343; 14 more
- cdc2 (cyclin-dependent protein kinase Cdk1/Cdc2): cdc2-3w (amino_acid_mutation, Not assayed or wild type, microscopy) PMID:2406029; cdc2-3w (amino_acid_mutation, Not assayed or wild type, microscopy) PMID:1427071; cdc2-4w (amino_acid_mutation, Not assayed or wild type, microscopy) PMID:2406029
- cdc20 (DNA polymerase epsilon catalytic subunit Cdc20): cdc20-P7 (unknown, Not assayed or wild type, microscopy) PMID:16738311
- cdc22 (ribonucleoside reductase large subunit Cdc22): cdc22-M45 (unknown, Not assayed or wild type, microscopy) PMID:7723827
- cdc25 (protein tyrosine phosphatase Cdc25): cdc25+ (wild_type, Overexpression, microscopy) PMID:2406029; cdc25-9A (amino_acid_mutation, Not assayed or wild type, microscopy) PMID:10523629; cdc25-22 (amino_acid_mutation, Not assayed or wild type, microscopy) PMID:9348105
- cdc31 (centrin): cdc31-E147K (amino_acid_mutation, Knockdown, cell growth assay) PMID:12857865
- cdc48 (AAA family ATPase CDC48): cdc48-353 (amino_acid_mutation, Overexpression, microscopy) PMID:35320724; cdc48-353 (amino_acid_mutation, Not assayed or wild type, microscopy) PMID:35320724; cdc48-353 (amino_acid_mutation, Not assayed or wild type, microscopy) PMID:15507118; 1 more
- cds1 (replication checkpoint kinase cds1): cds1delta (deletion, microscopy) PMID:23697806; cds1delta (deletion, microscopy) PMID:19750219
- cdt1 (DNA replication licensing factor Cdt1): cdt1delta (deletion, microscopy) PMID:8313888; cdt1+ (wild_type, Knockdown, microscopy) PMID:10766248
- cdt2 (WD repeat protein Cdt2): cdt2delta (deletion, microscopy) PMID:23697806
- chk1 (protein kinase Chk1): chk1delta (deletion, microscopy) PMID:9135148; chk1-1 (amino_acid_mutation, Not assayed or wild type, microscopy) PMID:9135148
- cid12 (poly(A) polymerase Cid12): cid12delta (deletion, microscopy) PMID:23697806
- cnd2 (condensin complex non-SMC subunit Cnd2): cnd2-1 (amino_acid_mutation, Not assayed or wild type, Other) PMID:12000964
- crb2 (DNA repair protein): crb2-1 (nucleotide_mutation, Not assayed or wild type, microscopy) PMID:9928931; rhp9-64 (unknown, Not assayed or wild type, microscopy) PMID:9153313; crb2-2AQ (amino_acid_mutation, Not assayed or wild type, microscopy) PMID:22792081; 1 more
- ctr4 (Cu(2+) transporter complex subunit Ctr4): ctr4delta (deletion, microscopy) PMID:23697806
- cut1 (separase): cut1-686 (amino_acid_mutation, Not assayed or wild type, microscopy) PMID:8395535; cut1-380 (unknown, Not assayed or wild type, microscopy) PMID:8395535; cut1-645 (unknown, Not assayed or wild type, microscopy) PMID:16453724; 8 more
- cut11 (spindle pole body docking protein Cut11): cut11-1 (amino_acid_mutation, Not assayed or wild type, microscopy) PMID:19487457
- cut12 (protein Cut12): cut12-1 (partial_amino_acid_deletion, Not assayed or wild type, microscopy) PMID:19487457
- cut14 (condensin complex SMC subunit Smc2): cut14-Y1 (amino_acid_mutation, Not assayed or wild type, cell growth assay) PMID:22645654; cut14-208 (amino_acid_mutation, Not assayed or wild type, microscopy) PMID:8395535; cut14+ (wild_type, Knockdown, microscopy) PMID:31615333
- cut15 (karyopherin alpha Cut15): cut15-85 (amino_acid_mutation, Not assayed or wild type, microscopy) PMID:15937127; cut15-85 (amino_acid_mutation, Not assayed or wild type, microscopy) PMID:38780300
- cut2 (securin cut2): cut2-ddm (amino_acid_mutation, Overexpression, cell growth assay) PMID:9312055; cut2-EA2 (amino_acid_mutation, Not assayed or wild type, microscopy) PMID:15329725; cut2(81-156) (partial_amino_acid_deletion, Overexpression, microscopy) PMID:16483313; 4 more
- cut20 (anaphase-promoting complex platform subcomplex scaffold WD repeat subunit Apc4/Cut20): lid1-6 (unknown, Not assayed or wild type, cell growth assay) PMID:10082519
- cut3 (condensin complex SMC subunit Smc4): cut3-477 (amino_acid_mutation, Not assayed or wild type, microscopy) PMID:7957061; cut3-477 (amino_acid_mutation, Not assayed or wild type, microscopy) PMID:38780300; cut3-477 (amino_acid_mutation, Not assayed or wild type, microscopy) PMID:16453724
- cut4 (anaphase-promoting complex platform subcomplex scaffold subunit Apc1): cut4-533 (unknown, Not assayed or wild type, microscopy) PMID:38780300; cut4-533 (unknown, Not assayed or wild type, cell growth assay) PMID:8918880; cut4-533 (unknown, Not assayed or wild type, microscopy) PMID:16453724
- cut6 (acetyl-CoA/biotin carboxylase): cut6-621 (unknown, Not assayed or wild type, microscopy) PMID:27687771; cut6-621 (unknown, Not assayed or wild type, microscopy) PMID:8769419; cut6-621 (unknown, Not assayed or wild type, microscopy) PMID:16453724; 1 more
- cut7 (kinesin-5 family plus-end directed microtubule motor, bimC subfamily Cut7): cut7-22 (amino_acid_mutation, Not assayed or wild type, microscopy) PMID:33506191; cut7-611 (unknown, Not assayed or wild type, microscopy) PMID:8395535; cut7-138 (unknown, Not assayed or wild type, microscopy) PMID:8395535; 3 more
- cut8 (nuclear proteasome tethering factor Cut8): cut8delta (deletion, cell growth assay) PMID:11084332; cut8-563 (amino_acid_mutation, Not assayed or wild type, microscopy) PMID:38780300; cut8-563 (amino_acid_mutation, Not assayed or wild type, microscopy) PMID:16453724; 1 more
- cut9 (anaphase-promoting complex TPR lobe subcomplex subunit Cut9/Apc6): cut9-41 (amino_acid_mutation, Not assayed or wild type, microscopy) PMID:15466421; cut9-T98 (unknown, Not assayed or wild type, microscopy) PMID:7798319; cut9-234 (unknown, Not assayed or wild type, microscopy) PMID:15507118; 6 more
- cwf15 (protein Cwf15): cwf15-32 (unknown, Not assayed or wild type, microscopy) PMID:29162938
- dam1 (DASH complex subunit Dam1): dam1delta (deletion, microscopy) PMID:16079915
- ddb1 (protein Ddb1): ddb1delta (deletion, microscopy) PMID:23697806
- dfp1 (Hsk1-Dfp1 kinase complex regulatory subunit Dfp1): him1delta154-193 (partial_amino_acid_deletion, Not assayed or wild type, microscopy) PMID:10409743; dfp1delta::ura4+ (disruption, Null, microscopy) PMID:10409743; him1-Del5 (partial_amino_acid_deletion, Not assayed or wild type, microscopy) PMID:11402029
- did4 (ESCRT-III subunit protein DID4): did4delta (deletion, microscopy) PMID:23697806
- dim1 (U4/U6-U5 snRNP complex subunit Dim1): dim1-35 (amino_acid_mutation, Not assayed or wild type, microscopy) PMID:9182666
- drc1 (DNA replication preinitiation complex assembly protein): drc1-CD5A (amino_acid_mutation, Not assayed or wild type, microscopy) PMID:11937031; drc1+ (wild_type, Knockdown, microscopy) PMID:11937031
- efr3 (protein efr3): efr3delta (deletion, microscopy) PMID:25552606
- ers1 (RNA-silencing factor Ers1): ers1delta (deletion, microscopy) PMID:23697806
- eso1 (mitotic cohesin N-acetyltransferase/DNA polymerase eta Eso1 fusion protein): eso1-G799D (amino_acid_mutation, Not assayed or wild type, microscopy) PMID:10779336
- fas2 (fatty acid synthase alpha subunit Fas2): fas2-H518 (amino_acid_mutation, Not assayed or wild type, microscopy) PMID:8769419
- hcn1 (anaphase-promoting complex TPR lobe accessory factor subunit Hcn1/Apc12): hcn1+ (wild_type, Knockdown, microscopy) PMID:16950791
- hrp1 (CENP-A chaperone, CHD family Hrp1): hrp1+ (wild_type, Overexpression, microscopy) PMID:10756203
- hsk1 (Dbf4(Dfp1)-dependent protein kinase Hsk1): hsk1-T291E (amino_acid_mutation, Overexpression, microscopy) PMID:9705352; hsk1-1312 (amino_acid_mutation, Not assayed or wild type, microscopy) PMID:14508607; hsk1-D216N (amino_acid_mutation, Overexpression, microscopy) PMID:9705352; 1 more
- hus1 (checkpoint clamp complex protein Hus1): hus1delta (deletion, microscopy) PMID:23697806; hus1-14 (unknown, Not assayed or wild type, microscopy) PMID:1427071
- hus5 (small ubiquitin-like modifier-conjugating enzyme Hus5): hus5.17 (nucleotide_mutation, Not assayed or wild type, microscopy) PMID:1427071; hus5.62 (amino_acid_mutation, Not assayed or wild type, microscopy) PMID:9092625
- int6 (translation initiation factor): int6delta (deletion, cell growth assay) PMID:11134033
- lem2 (LEM domain nuclear inner membrane protein Heh1/Lem2): lem2delta (deletion, microscopy) PMID:23697806; lem2delta (deletion, Western blot assay) PMID:26746798
- mcl1 (DNA polymerase alpha accessory factor Mcl1): mcl1-1 (partial_amino_acid_deletion, Not assayed or wild type, microscopy) PMID:12455694
- mcm4 (MCM DNA helicase complex subunit Mcm4): cdc21-M68 (unknown, Not assayed or wild type, microscopy) PMID:32341083; mcm4-tstd (fusion_or_chimera, Not assayed or wild type, microscopy) PMID:32341083
- mde4 (microtubule-site clamp monopolin complex subunit Mde4): mde4delta (deletion, microscopy) PMID:23697806
- mik1 (M phase inhibitor protein kinase Mik1): mik1delta (deletion, microscopy) PMID:23697806
- mis4 (adherin Mis4): mis4-242 (amino_acid_mutation, microscopy) PMID:7865880
- mrc1 (claspin): mrc1delta (deletion, microscopy) PMID:23697806; mrc1delta (deletion, microscopy) PMID:11715016; mrc1delta221-284 (partial_amino_acid_deletion, Not assayed or wild type, microscopy) PMID:15471884; 1 more
- nbl1 (borealin N terminal domain-containing protein): nbl1delta (deletion, microscopy) PMID:19570910
- nbs1 (Mre11 complex BRCT domain subunit Nbs1): nbs1delta (deletion, microscopy) PMID:23697806
- nda3 (beta-1 tubulin): nda3-1828 (unknown, Not assayed or wild type, microscopy) PMID:33506191
- nrm1 (protein nrm1): nrm1delta (deletion, microscopy) PMID:25533348
- nse1 (Smc5-6 complex ubiquitin-protein ligase E3 subunit Nse1): nse1-1 (unknown, Not assayed or wild type, microscopy) PMID:12966087
- nse2 (Smc5-6 complex non-SMC SUMO ligase subunit Nse2): nse2-1 (unknown, Not assayed or wild type, microscopy) PMID:12966087
- nse3 (Smc5-6 complex non-SMC MAGE family subunit Nse3): nse3-R254E (amino_acid_mutation, Not assayed or wild type, microscopy) PMID:38780300; nse3-R254E (amino_acid_mutation, Not assayed or wild type, microscopy) PMID:26446992
- nse5 (Smc5-6 complex non-SMC subunit Nse5): nse5delta (deletion, microscopy) PMID:23697806
- nse6 (Smc5-6 complex non-SMC subunit Nse6): nse6delta (deletion, microscopy) PMID:23697806
- nuc2 (anaphase-promoting complex TPR lobe subcomplex subunit Apc3): nuc2-663 (amino_acid_mutation, Not assayed or wild type, microscopy) PMID:33506191; nuc2-663 (amino_acid_mutation, Not assayed or wild type, cell growth assay) PMID:9649518; nuc2-663 (amino_acid_mutation, Not assayed or wild type, microscopy) PMID:7622618
- nuf2 (protein Nuf2): nuf2delta (deletion, microscopy) PMID:11685532; nuf2-1 (unknown, Not assayed or wild type, microscopy) PMID:11685532
- nup132 (nucleoporin, WD repeat Nup132): nup132delta (deletion, microscopy) PMID:23697806
- nup40 (nucleoporin Nup40): nup40delta (deletion, microscopy) PMID:23697806
- nur1 (protein nur1): nur1delta (deletion, microscopy) PMID:23697806
- orc1 (origin recognition complex subunit Orc1): orp1-4 (unknown, Not assayed or wild type, microscopy) PMID:12186947; orp1-4 (unknown, Not assayed or wild type, microscopy) PMID:8895665; orc1delta (deletion, microscopy) PMID:8618924
- orc4 (origin recognition complex subunit Orc4): orc4+ (wild_type, Overexpression, microscopy) PMID:10077566; orc4deltaN (partial_amino_acid_deletion, Overexpression, microscopy) PMID:10077566; orc4delta (deletion, microscopy) PMID:10077566; 1 more
- orc5 (origin recognition complex subunit Orc5): orc5-H37 (amino_acid_mutation, Not assayed or wild type, microscopy) PMID:18414064; orc5-H19 (amino_acid_mutation, Not assayed or wild type, microscopy) PMID:18414064
- pab1 (serine/threonine protein phosphatase PP2A regulatory subunit B-55 Pab1): pab1-R52A,V54A,F56A (amino_acid_mutation, Not assayed or wild type, Other) PMID:25487150
- par1 (serine/threonine protein phosphatase PP2A regulatory subunit B-56 Par1): par1-G367V,K379A,V381A,F383A (amino_acid_mutation, Not assayed or wild type, Other) PMID:25487150
- pcn1 (DNA polymerase delta processivity factor): pcn1+ (wild_type, Overexpression, microscopy) PMID:1361173
- pds5 (sister chromatid cohesion factor Pds5): pds5-1 (disruption, Not assayed or wild type, microscopy) PMID:11598020; pds5delta (deletion, microscopy) PMID:23697806
- pfs2 (mRNA cleavage and polyadenylation specificity factor complex, WD repeat protein Pfs2): pfs2-11 (unknown, Not assayed or wild type, microscopy) PMID:15743824
- plb1 (lysophospholipase 1): plb1delta (deletion, microscopy) PMID:12715160
- plo1 (Polo kinase Plo1): plo1-24c (unknown, Not assayed or wild type, microscopy) PMID:24920823
- pmt3 (small ubiquitin-like modifier pmt3): pmt3delta (deletion, microscopy) PMID:23697806; pmt3delta (deletion, microscopy) PMID:10567589
- pol1 (DNA-directed DNA polymerase alpha catalytic subunit POL1): pol1delta (deletion, microscopy) PMID:9356477; pol1delta (deletion, microscopy) PMID:9693370; pol1-1 (unknown, Not assayed or wild type, microscopy) PMID:8537450; 6 more
- ppc89 (protein Ppc89): ppc89+ (wild_type, Overexpression, cell growth assay) PMID:16775007; ppc89+ (wild_type, Knockdown, cell growth assay) PMID:16775007
- prp2 (U2 small nuclear RNA auxiliary factor small subunit, U2AF-59): prp2-2 (amino_acid_mutation, Not assayed or wild type, microscopy) PMID:10923022
- psm3 (cohesin subunit Psm3): psm3-304 (unknown, Not assayed or wild type, microscopy) PMID:38780300
- ptp4 (phosphatidate cytidylyltransferase Ptp4): ptp4delta (deletion, microscopy) PMID:36695178
- rad1 (checkpoint clamp complex protein Rad1): rad1delta (deletion, microscopy) PMID:23697806; rad1-h24 (unknown, Not assayed or wild type, microscopy) PMID:1427071
- rad17 (RFC-like checkpoint protein Rad17): rad17delta (deletion, microscopy) PMID:23697806; rad17-h11 (unknown, Not assayed or wild type, microscopy) PMID:1427071
- rad21 (mitotic cohesin complex non-SMC subunit Rad21): rad21-K1 (unknown, Not assayed or wild type, microscopy) PMID:18414064
- rad26 (ATR checkpoint kinase regulatory subunit Rad26): rad26delta (deletion, microscopy) PMID:23697806; rad26.a14 (amino_acid_insertion, Not assayed or wild type, microscopy) PMID:9154809
- rad3 (ATR checkpoint kinase Rad3): rad3delta (deletion, microscopy) PMID:23697806; rad3delta (deletion, microscopy) PMID:17531813; rad3delta (deletion, microscopy) PMID:18180284; 5 more
- rad31 (E1 ubiquitin-activating protein Rad31): rad31delta (deletion, microscopy) PMID:9092625; rad31-1 (unknown, Not assayed or wild type, microscopy) PMID:9092625
- rad4 (BRCT domain protein Rad4): cut5-401 (unknown, Not assayed or wild type, microscopy) PMID:8395535; rad4-42 (amino_acid_mutation, Not assayed or wild type, microscopy) PMID:15466421; rad4-116 (amino_acid_mutation, Not assayed or wild type, microscopy) PMID:16453724; 1 more
- rad50 (DNA repair protein Rad50): rad50delta (deletion, microscopy) PMID:23697806
- rad60 (DNA repair protein, SUMO-related Rad60): rad60delta (deletion, microscopy) PMID:11971984
- rad9 (checkpoint clamp complex protein Rad9): rad9delta (deletion, microscopy) PMID:23697806; rad9::ura4+ (disruption, Not assayed or wild type, microscopy) PMID:9566891
- rfc3 (DNA replication factor C complex subunit Rfc3): rfc3delta (deletion, microscopy) PMID:10794172
- rqh1 (RecQ type DNA helicase Rqh1): rqh1+ (wild_type, Overexpression, microscopy) PMID:9566891; hus2-22 (partial_amino_acid_deletion, Not assayed or wild type, microscopy) PMID:1427071; rqh1delta (deletion, microscopy) PMID:23697806; 2 more
- skp1 (SCF ubiquitin ligase complex subunit Skp1): skp1-A4 (unknown, Not assayed or wild type, microscopy) PMID:15147872; skp1-A7 (amino_acid_mutation, Not assayed or wild type, microscopy) PMID:15147872; skp1-A2 (amino_acid_mutation, Not assayed or wild type, microscopy) PMID:15147872; 1 more
- sld3 (DNA replication pre-initiation complex subunit Sld3): sld3-10 (amino_acid_mutation, Not assayed or wild type, microscopy) PMID:12006645
- smc6 (Smc5-6 complex SMC P-loop ATPase subunit Smc6): smc6-X (amino_acid_mutation, Not assayed or wild type, microscopy) PMID:38780300
- spc34 (DASH complex subunit Spc34): spc34delta (deletion, microscopy) PMID:23697806
- spp1 (DNA primase catalytic subunit Spp1): spp1-14 (unknown, Not assayed or wild type, microscopy) PMID:11160827; spp1delta (deletion, microscopy) PMID:11160827; spp1-4 (unknown, Not assayed or wild type, microscopy) PMID:11160827; 1 more
- spp2 (DNA primase large subunit Spp2): spp2-9 (unknown, Not assayed or wild type, microscopy) PMID:11027257; spp2-8 (unknown, Not assayed or wild type, microscopy) PMID:11027257; spp2-8 (unknown, Not assayed or wild type, microscopy) PMID:15314153
- ssb1 (DNA replication factor A subunit Ssb1): ssb1-R339H (amino_acid_mutation, Not assayed or wild type, microscopy) PMID:9111307; ssb1delta (deletion, microscopy) PMID:9111307
- ssb3 (DNA replication factor A subunit Ssb3): ssb3delta (deletion, microscopy) PMID:23697806
- swi1 (replication fork protection complex subunit Swi1): swi1-111 (unknown, Not assayed or wild type, microscopy) PMID:23071723
- top2 (DNA topoisomerase II): top2-110 (unknown, Not assayed or wild type, microscopy) PMID:16453724; top2-3423 (unknown, Not assayed or wild type, microscopy) PMID:6090122; ptr11-1 (amino_acid_mutation, Not assayed or wild type, microscopy) PMID:15161942; 9 more
- top3 (DNA topoisomerase III): top3delta (deletion, microscopy) PMID:10497270; top3-105 (unknown, Not assayed or wild type, microscopy) PMID:15507118
- ubc11 (ubiquitin-conjugating enzyme E2-C Ubc11): ubc11+ (wild_type, Knockdown, microscopy) PMID:9154838; ubc11-P93L (amino_acid_mutation, Not assayed or wild type, microscopy) PMID:23442800
- ubc4 (ubiquitin-conjugating enzyme Ubc4): ubc4-delta1-87 (partial_amino_acid_deletion, Not assayed or wild type, microscopy) PMID:12724408; ubc4+ (wild_type, Overexpression, microscopy) PMID:8972853
- ubr1 (N-end-recognizing protein, UBR ubiquitin-protein ligase E3 Ubr1): ubr1delta (deletion, microscopy) PMID:23697806
- utp16 (U3 snoRNP-associated protein Utp16): utp16delta (deletion, microscopy) PMID:23697806
- vps24 (ESCRT-III subunit protein VPS24): vps24delta (deletion, microscopy) PMID:23697806

Further genes annotated to more specific terms (2):
rna14, pof3

Phenotype: cut with abnormal chromosome segregation
An inviable phenotype in which a cell undergoes mitotic catastrophe (i.e. enters mitosis prematurely and with defective chromosome segregation), and then septates to give rise to a cut phenotype. In a cut phenotype, a cell undergoes septation despite abnormal mitosis, such that the septum physically divides the nucleus into two parts, and produces inviable daughter cells.
Identifier: FYPO:0003165
Synonyms: cut with abnormal chromosome segregation during vegetative growth; septation following abnormal chromosome segregation, with septum dividing nucleus
Parent terms: is a cut; is a mistimed mitosis
Child terms with annotated genes: cut, small cell (3); cut, normal size cell (4); cut, elongated cell (5)
